Transcription factor: ZNF439 (zinc finger protein 439)
Species: Homo sapiens
Database: ChEA3 tissue library, hematopoietic
Content: genes co-expressed with the factor in samples of this tissue

Co-expressed genes (300):
OR5AN1, OR10AD1, MRPS16P1, CRP, RNF146, AC074121.4, OR2B2, NAA40, SSTR4, SYS1-DBNDD2, RP11-589M4.4, BNIP3P41, NF1P6, MTND4P32, POLR3C, TRIML1, CUL4B, AK9, AC019181.3, C22orf39, RP11-673D15.7, RP4-633I8.3, ZNF138, GPR65, UNC119B,
FMN1, RECQL, USP13, RAB5A, NPM1P37, C19orf12, NAP1L3, NGFR, STX7, FOXM1, MBD1, COX16, AC107982.4, PCDHB9, RP11-310N16.1, DHFR2, CNOT11, SLC10A4, ZNF639, CTD-2583A14.11, RP11-38C17.1, ANOS2P, UBA52P3, CTD-3057O21.1, ZNF726,
RBM22P2, CNDP1, PTRH1, AC073325.2, RNF8, SLC35F3, MRPS17P1, DMKN, ACTR10, SACK1C, VASH2, XRN1, SH2D3A, TRABD2A, FADS6, HMGN2P31, GALT, XAGE5, SMYD4, DRAXIN, COPS7B, SLC25A51, MTND5P21, RP11-415I12.1, ZNF70,
SULT2A1, SLC35E3, FBXW2, DSG3, RP4-701O16.5, CA5A, CALM2P2, SLC26A11, GREB1, CEP89, SKAP2, CYP4F8, KCNH6, PKD1L2, TRIM73, UBE2O, CIROZ, IFT22, PPID, PRODH, CEACAM22P, FBXO27, ZNF623, TMEM185A, CYP2B7P,
ZNF33B, DUSP12, CHST12, SLC52A1, LYRM7, TSPAN13, MPLKIP, ZNF429, TCEAL6, TMEM52B, SLC1A6, DMWD, CDH7, ETFBKMT, ARPC3P5, NDUFS6P1, PRR27, ASB9, RPL21P66, SLC29A4, QPCTL, GNGT1, MORF4L1P6, RP11-1267H10.4, RP11-286N22.8,
RILPL1, CCNB3P1, MAS1, CYCSP44, SETP7, SMIM9, KRT18P59, ZNF519, PLA2G4C, RP11-307A17.2, ZSCAN12, ZDHHC8BP, USP9YP21, ZNF483, TLCD2, GSG1, CD209, HOGA1, IL12RB1, CDKL5, ESRRB, SCIN, ARPIN, ZBTB8B, MOBP,
GRAMD4P3, LINC03042, RP11-20D14.4, GGT6, ARHGAP42P5, ARMC9, TMED11P, MARVELD3, RERG, LA16C-17H1.3, TSGA13, MDS2, FAM153A, RP11-480I12.9, UBE2D3P1, HMGN1P37, CDC42P6, ZNF843, CCL16, RIC1, ST13P3, SRSF4, C5AR2, PTGES3P4, PLEKHA5,
DSTNP2, GABRG3, SRGAP3, PROSER3, ZNF674, SLC44A3-AS1, CHST6, ZDHHC24, RP11-597G23.1, IQANK1, XPNPEP3, CTSLP2, RP11-681N23.1, GLB1L3, C6orf132, HAMP, KCNJ6, RAD52, NR1I3, ITIH5, MYH7B, GHR, SPOUT1, IYD, TCF23,
PMCHL1, RASL10A, OPRD1, RP11-124D2.7, CBFB, ZBTB8A, KCNK3, BCAS4, MRLN, KLHL33, C15orf40, APOH, ZNF716, MYO15A, ATCAY, OTUD6A, S1PR2, HTR3B, PRKN, AC090154.1, PRSS27, FAM153B, YWHAEP5, RP11-354K4.1, ADAMTS4,
SVOP, IFNW1, SCN3B, RP11-484L7.1, RP11-1109M24.13, ZNF713, SRPK3, MIOX, MAPK6P4, MAP3K15, AP006285.1, AP006285.2, ELOCP5, ZNF554, CH17-223I5.7, RBFOX3, RP5-1014O16.9, KRTAP5-14P, RP11-568A7.1, PRAMEF28P, SLC35A3, RP11-105L10.1, CYP3A137P, GU182354.3, RP11-507A3.1,
ELOCP13, AC087499.8, TSPY18P, TSPY19P, RP11-17E15.1, RP11-529J17.5, AC005042.1, AC006499.9, AC007322.5, AC008622.1, AC008641.1, AC011380.1, AC012363.1, AC016734.1, AC018902.1, AC022210.1, AC026449.1, AC055866.1, AC069499.1, AC073130.2, AC091304.1, AC098784.1, AC104581.1, AC105009.1, AC126407.1,
AL049872.1, AL138751.1, AL158839.1, AL356135.1, AP001888.1, CR759815.1, CR847794.1, CT476828.15, CT476828.7, CT476828.8, CTD-2031P19.4, GU182354.5, GU182358.3, HCG19P, IGHD1-1, IGHD1-14, IGHD1-20, IGHD1-26, IGHD1-7, IGHD1OR15-1A, IGHD1OR15-1B, IGHD2-21, IGHD4-11, IGHD4-17, IGHD4-23
